endodermal digestive tract morphogenesis
Danio rerio, FishEnrichr library Phenotype GeneRIF Predicted zscore

Set type: genes predicted for the term from their co-expression with genes already linked to it

Genes (117):
cyp26a1, ddx27, alcamb, ror2, nog1, gsc, ssrp1a, tdgf1, cdkn1ca, vgll4l, igf2bp1, gar1, akap12b, gata3, id1, vangl2, fzd7b, ryk, fgfr1a, esco2, crabp2b, rac1a, ism1, wnt11, snu13b,
dpy30, asb11, fbl, dkc1, sfrp1a, nop10, her7, hdac1, msgn1, hspb1, fgf4, slc43a1a, pou5f3, clcn2c, olig4, smarca4a, cldne, stm, tbx16, snai1a, ccnd1, ctcf, hes6, actl6a, rbmx,
her1, foxi3a, sall4, rhbg, elavl1a, gpc4, tbxta, foxi1, lft2, apela, etv4, efnb2b, nucleolin, metap2b, myf5, bms1, bmp2b, gata6, cers2b, rarab, wnt5b, vrtn, yap1, ephb4b, dld,
arf1, dkk1b, amotl2a, lft1, noto, qkia, nom1, hes3, sae1, cdx4, chrd, vox, irx7, ddx39ab, gata5, hcfc1a, sox3, ezh2, pnn, dvl2, pes1, tp53, ajuba, sox32, gspt1l,
selenoh, dlx3b, fzd7a, sox11a, rax, lamb1a, snw1, her8a, lfng, kri1, smo, ybx1, dhx16, meox1, leo1, nkx2.7, gata2a
